Organism: Dictyostelium discoideum
Source: Gene Ontology annotations
Aspect: cellular component
Evidence codes: IBA biological aspect of ancestor; IDA direct assay; IEA electronic annotation; ISS sequence or structural similarity

Genes annotated directly (8):
- psmB2 (20S proteasome subunit beta-2): is active in, IDA PMID:8130037 | part of, ISS; IBA
- psmB4-1 (20S proteasome subunit beta-4): is active in, IDA PMID:8130037 | part of, ISS; IBA
- psmB4-2 (20S proteasome subunit alpha-4): is active in, IDA PMID:8130037 | part of, ISS; IBA
- psmB6 (20S proteasome subunit beta-6): is active in, IDA PMID:8130037 | part of, ISS; IBA
- psmB5 (20S proteasome subunit beta-5): is active in, IDA PMID:8130037 | part of, ISS; IBA
- psmB1 (20S proteasome subunit beta-1): is active in, IDA PMID:8130037 | part of, ISS; IBA
- psmB7 (20S proteasome subunit beta-7): is active in, IDA PMID:8130037 | part of, ISS; IBA
- psmB3 (20S proteasome subunit beta-3): is active in, IDA PMID:8130037 | part of, IEA; ISS; IBA

GO term: proteasome core complex, beta-subunit complex
The proteasome core subcomplex that constitutes the two inner rings of the proteasome core complex. An example of this component is found in Mus musculus.
Identifier: GO:0019774
Parent terms: is a protein-containing complex; part of intracellular anatomical structure; part of proteasome core complex
